GO0048247 lymphocyte chemotaxis
Homo sapiens, miEAA, miRWalk GO mature

microRNAs (14):
hsa-miR-92a-3p, hsa-miR-148b-3p, hsa-miR-1-3p, hsa-miR-192-5p, hsa-miR-34a-5p, hsa-miR-744-5p, hsa-miR-125a-5p, hsa-miR-215-5p, hsa-miR-124-3p, hsa-miR-98-5p, hsa-miR-26b-5p, hsa-miR-24-3p, hsa-miR-335-5p, hsa-miR-155-5p
